GO term: trans-permethrin hydrolase activity
Species: Rattus norvegicus
Database: Gene Ontology annotations
Description: Catalysis of the reaction: (-)-trans-permethrin + H2O = H+ + (3-phenoxyphenyl)methanol + (1S,3R)-3-(2,2-dichlorovinyl)-2,2-dimethylcyclopropanecarboxylate.
Identifier: GO:0102209
Parent terms: is a carboxylic ester hydrolase activity
Aspect: molecular function
Evidence codes: IEA electronic annotation; ISS sequence or structural similarity

Genes annotated directly (2):
- Ces2a (carboxylesterase 2A): enables, IEA; ISS
- Ces2e (carboxylesterase 2E): enables, IEA; ISS
